Organism: Sus scrofa
Source: Gene Ontology annotations
Aspect: biological process
Evidence codes: IBA biological aspect of ancestor; IEA electronic annotation; ISS sequence or structural similarity

Genes annotated directly (5):
- ISG20 (interferon stimulated exonuclease gene 20): involved in, IBA; IEA
- DNASE1L1 (deoxyribonuclease 1 like 1): involved in, IEA; IBA
- DNASE1 (deoxyribonuclease 1): involved in, IEA; IBA; ISS PMID:29191910
- REXO4 (REX4 homolog, 3'-5' exonuclease): involved in, IBA; IEA
- TREX1 (three prime repair exonuclease 1): involved in, IBA

Genes annotated directly: involved in, IEA (10):
DFFB, NME8, DNASE2, DNASE1L2, MUS81, APEX1, DNASE1L3, NME5, NME7, NME1

Further genes annotated to more specific terms (7):
- ENDOG (endonuclease G)
- EXOG (exo/endonuclease G)
- DNASE2B (deoxyribonuclease 2 beta)
- VPS54 (VPS54 subunit of GARP complex)
- FOXL2 (forkhead box L2)
- DICER1 (dicer 1, ribonuclease III)
- DFFA (DNA fragmentation factor subunit alpha)

GO term: DNA catabolic process
The cellular DNA metabolic process resulting in the breakdown of DNA, deoxyribonucleic acid, one of the two main types of nucleic acid, consisting of a long unbranched macromolecule formed from one or two strands of linked deoxyribonucleotides, the 3'-phosphate group of each constituent deoxyribonucleotide being joined in 3',5'-phosphodiester linkage to the 5'-hydroxyl group of the deoxyribose moiety of the next one.
Identifier: GO:0006308
Synonyms: DNA breakdown; DNA catabolism; DNA degradation
Parent terms: is a DNA metabolic process; is a nucleic acid catabolic process
Child terms with annotated genes: apoptotic DNA fragmentation (11); mitochondrial DNA catabolic process (1)
